TERF1 (telomeric repeat binding factor 1)
Homo sapiens, ChEA3 tissue library, innate immunity

Content: genes co-expressed with the factor in samples of this tissue

Co-expressed genes (300):
ZNF382, G6PC2, ZNF570, KLHL11, AL356289.1, SLC25A42, STPG2, BEND3P1, PMP2, RP11-1023L17.1, SULT2B1, UBA52P7, PRSS55, HHIPL1, RP11-175P13.3, ANGPTL1, RP3-449O17.1, SPDYE9, RTTN, EEF1AKMT2, LIN9, ZNF616, DSCAML1, MS4A10, RNF222,
SPDYE11, CABP5, GLB1L3, ECT2L, AC019109.1, RP11-98J23.1, DMRTC2, CADPS2, BCL6B, PCDHGA6, RP3-455H14.1, CTB-2L9.1, TEX13D, RP11-652G5.2, PRSS2, RP11-73M18.11, KIF4CP, HMGN1P8, MTCO1P56, RPL13AP23, XTBD1P2, AC013470.8, RP11-59H7.1, AGGF1P10, RP11-348M3.6,
RP11-552J9.1, OR4K2, RP11-451O13.1, RP11-345J4.6, CTD-3093B17.2, POM121L1P, VPS13B, SULT1C5P, ZSCAN22, RP11-363I22.3, CTC-505O3.1, HRG, RP11-755J8.1, RPL17P37, ASB15, UBE2Q2P2, IGLV3-12, GPR75, PRDM12, PGM5P4, HNF1B, RP11-804F13.2, RP11-640N20.1, TBC1D27P, IGLV3-1,
EGF, RP11-401N16.2, ZNF138, MTMR8, KRT42P, STPG1, RP11-266L9.3, UBE2D3P2, SLC6A16, RP11-167N24.3, PRSS1, CHIAP2, FAM194C, MAST3, FADS6, KCNQ5, AC005300.5, RGS22, RP11-289I10.2, LMNTD1, RP11-212P7.1, ADAMTSL2, PCDHGC5, EEF1B2P1, RP11-38C17.1,
CIMIP5, CYP8B1, RP3-472M2.2, MED15P9, C9orf43, C16orf82, TERB2, BHMT2, ACBD6, KRT18P41, TRIM62, IGLC1, RBM4B, WDR5B, RP11-6B6.3, RBPMS, RP11-727F15.14, STAG3L5P, PDE6A, SLC38A3, MPIG6B, RP11-44M6.3, DNAJB7, FAM47E, WNT9B,
RP11-114F3.2, COL9A1, DOC2GP, RP11-345P4.6, CH17-125A10.1, MAP3K15, RPL21P135, CD300LD, ZNF681, RP11-23E10.4, CCDC148, DNAH9, AC012454.4, RP11-192C21.1, SIGLEC8, RP11-179A10.2, PCDHB9, PALB2, ZCWPW2, MRPS21P9, CCDC150, RP11-638I2.10, IGDCC3, MTRNR2L5, RP11-313J2.1,
RP11-102M11.1, GYPE, RP11-1012A1.4, MRPS17P1, KBTBD12, CCDC28A-AS1, DUX4L19, LBHD1, PABPC1P1, BMS1P7, PCSK7, CYP3A7, EFCAB6, COL4A4, TMPRSS7, MAPKAPK5, S100PBP, VWA2, ACYP1, MGAT4EP, TUT4, DELEC1, TDP1, PCDHGB2, RP11-791G16.2,
ZNF429, ZNF493, CTSLP2, RP11-701H24.9, NCMAP, KATNAL2, SULT2A1, METTL14, LRRC74B, AIPL1, NEURL1, RP1-217P22.2, ADCY10, ZNF549, MIA2, PFN4, HNRNPA1P3, GOLGA2P5, MKX, DLX6, ZBTB14, RP11-124D2.7, GBP6, APOM, ESCO1,
RP11-255H23.2, RP11-44F14.1, DCHS2, GP2, KRABD5, CTD-2026D20.3, RPL30P14, SLC47A2, ITSN2, DUX4, ASPA, ODAD2, PTEN, VRTN, TARS2, PUS7L, PTPRVP, ZNF280D, PTCHD1, SLC14A1, ZNF66, FMO3, RYR3, SLC25A21, ZNF37BP,
PATE4, SPDYE3, RP11-365F18.3, EFCAB5, SPDYE21, APOBEC3C, NCBP3, LMBR1, GLUD1P3, CREB1, PRAMENP, AGGF1P8, ADH6, HID1, PPIL6, H1-12P, RP11-551L14.4, FAAHP1, NCBP1, WDR70, SERPINA10, BEST3, IGHV3-74, ORC2, ZNF595,
RAD52, NPAP1, IGSF9B, FUT6, SLC25A41, PTCH1, ZNF568, EML6, RP11-390M11.1, AK9, PRSS27, CCNT1, FCRL1, IYD, PKD2L2, PIGO, IGLL5, RIMKLA, TTN, JPH3, OR51E2, SLC6A4, SCML4, PRUNE1, AC012513.4,
ADGRD2, RPS20P22, TMEM40, LCLAT1, DUSP12, ARHGAP8, MED21, AC013474.4, ZNF157, RP11-333E13.2, DPY19L1P1, ZNF70, TFCP2, MPP4, PALS2, ZNF19, ERVW-1, RPL30P11, PNLIPRP1, SH2D6, ZNF114, AACSP1, GADL1, ELOCP33, SLC22A25
